GO term: proton motive force-driven ATP synthesis
Species: Arabidopsis thaliana
Database: Gene Ontology annotations
Description: The chemical reactions and pathways resulting in the formation of ATP driven by transport of protons across a membrane to generate an electrochemical gradient (proton-motive force).
Identifier: GO:0015986
Parent terms: is a ATP biosynthetic process
Child terms with annotated genes: proton motive force-driven mitochondrial ATP synthesis (9)
Aspect: biological process
Evidence codes: IBA biological aspect of ancestor; IDA direct assay; IEA electronic annotation; TAS traceable author statement

Genes annotated directly (5):
- ATP4: acts upstream of or within, TAS PMID:12681508 | involved in, IEA
- ATPC1 (ATPase, F1 complex, gamma subunit protein): acts upstream of or within, TAS PMID:1826905 | involved in, IEA; IBA
- ATPC2 (ATPase, F1 complex, gamma subunit protein): acts upstream of or within, TAS PMID:1826905 | involved in, IEA; IBA
- VHA-A2 (vacuolar proton ATPase A2): acts upstream of or within, IDA PMID:20133698
- VHA-A3 (vacuolar proton ATPase A3): acts upstream of or within, IDA PMID:20133698

Genes annotated directly: involved in, IEA (14):
AT1G51650 AT2G19680 AT4G00895 AT4G26210 AT4G29480 AT5G08670 AT5G08680 AT5G08690 ATP5 atpB atpF atpI PDE334 VMA10

Genes annotated directly: involved in, IEA; IBA (14):
- AT5G47030 (ATPase, F1 complex, delta/epsilon subunit)
- atp1 (ATPase subunit 1)
- ATP6-1
- atpA (ATP synthase CF1 alpha subunit)
- AtMg00040
- atp9 (ATPase subunit 9)
- atpE (ATP synthase CF1 epsilon subunit)
- AT2G07698 (ATPase, F1 complex, alpha subunit protein)
- ATP3 (gamma subunit of Mt ATP synthase)
- atpH (ATP synthase CF0 C subunit)
- AT2G07741 (ATPase, F0 complex, subunit A protein)
- ATPD (F-type H+-transporting ATPase subunit delta)
- atp6-2
- ATPQ (ATP synthase D chain)
